Gene set: Neurotoxicity of clostridium toxins
Species: Homo sapiens
Database: Harmonizome dataset Reactome Pathways 2024
Link: https://reactome.org/PathwayBrowser/#/R-HSA-168799
Set type: pathway
Association: protein-pathway associations from curated pathways
Measurement: association by literature curation

Genes (10):
SNAP25, STX1A, STX1B, SV2A, SV2B, SV2C, SYT1, SYT2, VAMP1, VAMP2
